GO term: oxidoreductase activity, acting on paired donors, with incorporation or reduction of molecular oxygen, reduced ascorbate as one donor, and incorporation of one atom of oxygen
Species: Homo sapiens
Database: Gene Ontology annotations
Description: Catalysis of an oxidation-reduction (redox) reaction in which hydrogen or electrons are transferred from reduced ascorbate and one other donor, and one atom of oxygen is incorporated into one donor.
Identifier: GO:0016715
Parent terms: is a monooxygenase activity; is a oxidoreductase activity, acting on paired donors, with incorporation or reduction of molecular oxygen
Child terms with annotated genes: dopamine beta-monooxygenase activity (3); peptidylglycine monooxygenase activity (1)
Aspect: molecular function
Evidence codes: IBA biological aspect of ancestor; IEA electronic annotation

Genes annotated directly (5):
- NLRP11 (NLR family pyrin domain containing 11): enables, IEA
- DBH (dopamine beta-hydroxylase): enables, IEA
- MOXD1 (monooxygenase DBH like 1): enables, IEA; IBA
- MOXD2P (monooxygenase DBH like 2, pseudogene): enables, IEA; IBA
- PAM (peptidylglycine alpha-amidating monooxygenase): enables, IEA
